# diabetes mellitus (part 2 of 2)

Organism: Homo sapiens
Source: Alliance of Genome Resources disease annotations
Further genes annotated only to more specific terms: 425
Evidence codes: IAGP association of genotype and phenotype; IDA direct assay; IEA electronic annotation; IEP expression pattern; IMP mutant phenotype

A glucose metabolism disease that is characterized by chronic hyperglycaemia with disturbances of carbohydrate, fat and protein metabolism resulting from defects in insulin secretion, insulin action, or both.

Associated genes, continued:
- MAP2K6: marker via orthology, IEA based on Map2k6 (Rno)
- FBN1: marker via orthology, IEA based on Fbn1 (Rno)
- IKBKB: implicated via orthology, IEA based on Ikbkb (Rno)
- SSTR2: marker via orthology, IEA based on Sstr2 (Rno)
- RFX6: implicated, IAGP
- GNMT: marker via orthology, IEA based on Gnmt (Rno)
- ITGA3: marker via orthology, IEA based on Itga3 (Rno)
- LPL: marker via orthology, IEA based on Lpl (Rno)
- CSH1: marker via orthology, IEA based on Gh1 (Rno)
- FOXO1: implicated via orthology, IEA based on daf-16 (Cel)
- HSP90AA1 (heat shock protein 90 alpha family class A member 1): marker via orthology, IEA based on Hsp90aa1 (Rno)
- CASP3: marker via orthology, IEA based on Casp3 (Rno)
- SLC8A1: marker via orthology, IEA based on Slc8a1 (Rno)
- ARG2: marker via orthology, IEA based on Arg2 (Rno)
- AOC1: marker via orthology, IEA based on Aoc1 (Rno)
- SMARCA4 (SWI/SNF related BAF chromatin remodeling complex subunit ATPase 4): marker via orthology, IEA based on Smarca4 (Rno)
- GHRH: implicated via orthology, IEA based on Ghrh (Rno)
- QDPR: marker via orthology, IEA based on Qdpr (Rno)
- HMGCL (3-hydroxy-3-methylglutaryl-CoA lyase): marker via orthology, IEA based on Hmgcl (Rno)
- SOD1: marker via orthology, IEA based on Sod1 (Rno)
- IGF1: marker via orthology, IEA based on Igf1 (Rno) | marker, IEP PMID:22133301
- MTR: marker via orthology, IEA based on Mtr (Rno)
- KCNMA1: marker via orthology, IEA based on Kcnma1 (Rno)
- GCNT1: implicated via orthology, IEA based on Gcnt1 (Rno)
- GPR22: marker via orthology, IEA based on Gpr22 (Rno)
- AKT1: marker via orthology, IEA based on Akt1 (Rno)
- CARD16: marker via orthology, IEA based on Casp1 (Rno)
- PNMT: marker via orthology, IEA based on Pnmt (Rno)
- ELN: marker via orthology, IEA based on Eln (Rno)
- FCGBP (Fc gamma binding protein): marker via orthology, IEA based on Fcgbpl1 (Rno)
- F7: implicated via orthology, IEA based on F7 (Rno)
- MAPK3 (mitogen-activated protein kinase 3): implicated via orthology, IEA based on Mapk3 (Rno)
- CD36: marker via orthology, IEA based on Cd36 (Rno)
- TRPC1: marker via orthology, IEA based on Trpc1 (Rno)
- HFE: implicated, IAGP PMID:30651232
- BAX: marker via orthology, IEA based on Bax (Rno)
- CRP: implicated via orthology, IEA based on Crp (Rno)
- DHODH: marker via orthology, IEA based on Dhodh (Rno)
- HSPG2: marker via orthology, IEA based on Hspg2 (Rno)
- SREBF1: marker via orthology, IEA based on Srebf1 (Rno)
- PDYN: marker via orthology, IEA based on Pdyn (Rno)
- G6PD: implicated, IDA PMID:24865682 | marker via orthology, IEA based on G6pd (Rno)
- PYGM (glycogen phosphorylase, muscle associated): implicated via orthology, IEA based on Pygm (Rno)
- DBH: marker via orthology, IEA based on Dbh (Rno)
- CCKBR: marker via orthology, IEA based on Cckbr (Rno)
- NFKB2: marker via orthology, IEA based on Nfkb2 (Rno)
- CTSB: marker via orthology, IEA based on Ctsb (Rno) | implicated, IAGP PMID:18706099
- KIT: marker via orthology, IEA based on Kit (Rno)
- VWF: marker via orthology, IEA based on Vwf (Rno)
- NGF: marker via orthology, IEA based on Ngf (Rno)
- MUC1: marker via orthology, IEA based on Muc1 (Rno)
- PRKAA1: implicated via orthology, IEA based on Prkaa1 (Rno)
- PDGFRB: marker via orthology, IEA based on Pdgfrb (Rno)
- APOH: marker, IEP PMID:9377806; IEP PMID:18695102
- BMP5: implicated via orthology, IEA based on gbb (Dme)
- VDAC1: marker via orthology, IEA based on Vdac1 (Rno)
- ITGAM: marker via orthology, IEA based on Itgam (Rno)
- IL17A: marker via orthology, IEA based on Il17a (Rno)
- GCG: marker via orthology, IEA based on Gcg (Rno)
- NAMPT: marker via orthology, IEA based on Nampt (Rno)
- ARG1: marker via orthology, IEA based on Arg1 (Rno)
- GAPDH: marker via orthology, IEA based on Gapdh (Rno)
- EDNRA: implicated via orthology, IEA based on Ednra (Rno)
- NFKBIA: implicated via orthology, IEA based on Nfkbia (Rno)
- LPIN1: marker via orthology, IEA based on Lpin1 (Rno)
- FOXO6: implicated via orthology, IEA based on daf-16 (Cel)
- ANXA1: marker via orthology, IEA based on Anxa1 (Rno)
- CNR1: marker via orthology, IEA based on Cnr1 (Rno)
- NGFR: marker via orthology, IEA based on Ngfr (Rno)
- PPAT (phosphoribosyl pyrophosphate amidotransferase): marker via orthology, IEA based on Ppat (Rno)
- PDGFB: marker via orthology, IEA based on Pdgfb (Rno)
- IGF2: marker via orthology, IEA based on Igf2 (Rno) | implicated, IDA PMID:23364485
- CCNT1: marker via orthology, IEA based on Ccnt1 (Rno)
- GRK1: marker via orthology, IEA based on Grk1 (Rno)
- DNAJC3: implicated, IAGP
- KIF1A: marker via orthology, IEA based on Kif1a (Rno)
- MAP3K8: marker via orthology, IEA based on Map3k8 (Rno)
- POLG: marker via orthology, IEA based on Polg (Rno)
- FAS: marker via orthology, IEA based on Fas (Rno)
- CLOCK: implicated via orthology, IEA based on Clock (Mmu)
- PTPRN2: implicated via orthology, IEA based on ida-1 (Cel)
- GFPT1: marker via orthology, IEA based on Gfpt1 (Rno)
- SLC2A2: marker via orthology, IEA based on Slc2a2 (Rno)
- TXNIP: marker via orthology, IEA based on Txnip (Rno)
- SLC9A3: implicated via orthology, IEA based on Slc9a3 (Rno)
- CCR5 (C-C motif chemokine receptor 5): marker via orthology, IEA based on Ccr5 (Rno)
- SLC22A12: marker via orthology, IEA based on Slc22a12 (Rno)
- GHRL (ghrelin and obestatin prepropeptide): marker, IEP PMID:18025762 | marker via orthology, IEA based on Ghrl (Rno)
- CYBB: marker via orthology, IEA based on Cybb (Rno)
- ADORA2A: marker via orthology, IEA based on Adora2a (Rno)
- UGT2B28: marker via orthology, IEA based on Ugt2b1 (Rno)
- CSF1R: implicated, IDA PMID:32724427 | marker via orthology, IEA based on Csf1r (Rno)
- SSTR1 (somatostatin receptor 1): marker via orthology, IEA based on Sstr1 (Rno)
- CYP2E1 (cytochrome P450 family 2 subfamily E member 1): marker via orthology, IEA based on Cyp2e1 (Rno)
- GABBR1: marker via orthology, IEA based on Gabbr1 (Rno)
- BCKDHB (branched chain keto acid dehydrogenase E1 subunit beta): marker via orthology, IEA based on Bckdhb (Rno)
- EPO: marker via orthology, IEA based on Epo (Rno)
- WDR35: marker via orthology, IEA based on Wdr35 (Rno)
- DUT: implicated, IAGP
- BCL2: marker via orthology, IEA based on Bcl2 (Rno)
- HES5: marker via orthology, IEA based on Hes5 (Rno)
- MYC: marker via orthology, IEA based on Myc (Rno)
- STRA6: marker via orthology, IEA based on Stra6 (Rno)
- SOCS3: marker via orthology, IEA based on Socs3 (Rno)
- SLC1A3: marker via orthology, IEA based on Slc1a3 (Rno)
- MMP10: marker, IEP PMID:11159210
- ENO2: marker via orthology, IEA based on Eno2 (Rno)
- IGFBP5 (insulin like growth factor binding protein 5): marker via orthology, IEA based on Igfbp5 (Rno)
- PDP2: marker via orthology, IEA based on Pdp2 (Rno)
- ABCC9: marker via orthology, IEA based on Abcc9 (Rno)
- TNFSF10: implicated, IMP PMID:19572802 | marker via orthology, IEA based on Tnfsf10 (Rno)
- IL6 (interleukin 6): implicated, IAGP PMID:18689695; IDA PMID:19442860 | marker via orthology, IEA based on Il6 (Rno) | marker, IEP PMID:19139294
- FADS1: marker via orthology, IEA based on Fads1 (Rno)
- UPRT: marker via orthology, IEA based on Uprt (Rno)
- CASP1: marker via orthology, IEA based on Casp1 (Rno)
- PIK3R1: marker via orthology, IEA based on Pik3r1 (Rno)
- SMPD1: implicated via orthology, IEA based on Smpd1 (Rno)
- MT1F (metallothionein 1F): marker via orthology, IEA based on Mt1a (Rno), Mt2 (Rno)
- NCF2: implicated via orthology, IEA based on Ncf2 (Rno)
- NFE2L2: marker via orthology, IEA based on Nfe2l2 (Rno)
- UGT2B7: marker via orthology, IEA based on Ugt2b1 (Rno)
- CSH2: marker via orthology, IEA based on Gh1 (Rno)
- SSTR3: marker via orthology, IEA based on Sstr3 (Rno)
- CASP6: implicated via orthology, IEA based on Casp6 (Rno)
- ATP5F1B: marker via orthology, IEA based on Atp5f1b (Rno)
- NR3C1: marker via orthology, IEA based on Nr3c1 (Rno)
- BDNF: marker via orthology, IEA based on Bdnf (Rno)
- ANGPT1: marker via orthology, IEA based on Angpt1 (Rno)
- CRH: marker via orthology, IEA based on Crh (Rno)
- LCN2: marker via orthology, IEA based on Lcn2 (Rno)
- APOA1: implicated via orthology, IEA based on Apoa1 (Rno)
- LRP1: implicated via orthology, IEA based on Lrp1 (Rno)
- HCN1: marker via orthology, IEA based on Hcn1 (Rno)
- HRAS: marker via orthology, IEA based on Hras (Rno)
- GHR: marker via orthology, IEA based on Ghr (Rno)
- HNRNPA2B1: marker via orthology, IEA based on Hnrnpa2b1 (Rno)
- HBD: implicated via orthology, IEA based on Hbb-b1 (Rno) | marker via orthology, IEA based on Hbb-bt (Rno)
- FLT1: marker via orthology, IEA based on Flt1 (Rno)
- IGFBP2: marker via orthology, IEA based on Igfbp2 (Rno)
- GNAT1: marker via orthology, IEA based on Gnat1 (Rno)
- CYP11B2: implicated, IAGP PMID:11687612
- LCT: implicated via orthology, IEA based on Lct (Rno)
- BCHE: implicated via orthology, IEA based on Bche (Rno)
- DEFB1: marker via orthology, IEA based on Defb1 (Rno)
- AQP1: marker via orthology, IEA based on Aqp1 (Rno)
- FGA: marker via orthology, IEA based on Fga (Rno)
- MAFA: marker via orthology, IEA based on Mafa (Rno)
- MIR29A (microRNA 29a): implicated via orthology, IEA based on Mir29a (Rno) | marker, IEP PMID:32544883
- FOXA2: marker via orthology, IEA based on Foxa2 (Rno)
- FN1: marker via orthology, IEA based on Fn1 (Rno) | marker, IEP PMID:11213886
- CPS1: marker via orthology, IEA based on Cps1 (Rno)
- NPY2R: marker via orthology, IEA based on Npy2r (Rno)
- HIF1A: marker via orthology, IEA based on Hif1a (Rno)
- FASLG: marker via orthology, IEA based on Faslg (Rno)
- IL2RA: implicated via orthology, IEA based on Il2ra (Rno)
- BECN1: marker via orthology, IEA based on Becn1 (Rno)
- FABP2: marker via orthology, IEA based on Fabp2 (Rno)
- UMPS: marker via orthology, IEA based on Umps (Rno)
- WFS1 (wolframin ER transmembrane glycoprotein): implicated, IAGP PMID:23595122 | implicated via orthology, IEA based on Wfs1 (Rno)
- HADH: marker via orthology, IEA based on Hadh (Rno)
- STAR: marker via orthology, IEA based on Star (Rno)
- CYP2C9: implicated, IAGP PMID:16303885; IAGP PMID:16788382; IAGP PMID:15963101
- TDO2: marker via orthology, IEA based on Tdo2 (Rno)
- ITGB3: marker via orthology, IEA based on Itgb3 (Rno)
- ATP5PD: marker via orthology, IEA based on Atp5pd (Rno)
- MT-CYB: marker via orthology, IEA based on Mt-cyb (Rno)
- LIPC: marker via orthology, IEA based on Lipc (Rno)
- CCN2: marker via orthology, IEA based on Ccn2 (Rno)
- PRKCI: marker via orthology, IEA based on Prkci (Rno)
- TWNK: marker via orthology, IEA based on Twnk (Rno)
- CYP1A1: implicated via orthology, IEA based on Cyp1a1 (Rno) | implicated, IAGP PMID:11996959
- SORD: marker via orthology, IEA based on Sord (Rno)
- SRD5A2: marker via orthology, IEA based on Srd5a2 (Rno)
- ACE: marker via orthology, IEA based on Ace (Rno)
- PNPLA1: implicated via orthology, IEA based on atgl-1 (Cel)
- CDH1: marker, IEP PMID:27411924
- ADIPOR2: implicated via orthology, IEA based on Adipor2 (Rno)
- AQP4: marker via orthology, IEA based on Aqp4 (Rno)
- TOMM40: marker via orthology, IEA based on Tomm40 (Rno)
- CYP26B1: marker via orthology, IEA based on Cyp26b1 (Rno)
- OXCT1: marker via orthology, IEA based on Oxct1 (Rno)
- GSTM1: implicated, IAGP PMID:16927413
- CFTR (CF transmembrane conductance regulator): implicated via orthology, IEA based on cftr (Dre)
- ICAM1: marker, IEP PMID:19394054 | marker via orthology, IEA based on Icam1 (Rno)
- GHSR: marker via orthology, IEA based on Ghsr (Rno)
- PEMT: marker via orthology, IEA based on Pemt (Rno)
- ACSL6: marker via orthology, IEA based on Acsl6 (Rno)
- ENPP2: marker via orthology, IEA based on Enpp2 (Rno)
- NEFH: marker via orthology, IEA based on Nefh (Rno)
- THBS1: implicated via orthology, IEA based on Thbs1 (Rno)
- IFNG: marker via orthology, IEA based on Ifng (Rno)
- OGT: implicated via orthology, IEA based on Ogt (Rno), ogt-1 (Cel)
- CAD: marker via orthology, IEA based on Cad (Rno)
- IGFBP1: marker via orthology, IEA based on Igfbp1 (Rno)
- ACSL3: marker via orthology, IEA based on Acsl3 (Rno)
- ADA: marker via orthology, IEA based on Ada (Rno)
- GSTA4: marker via orthology, IEA based on Gsta4 (Rno)
- PTGS1: marker via orthology, IEA based on Ptgs1 (Rno)
- HNRNPK: implicated via orthology, IEA based on Hnrnpk (Rno)
- TJP1: marker via orthology, IEA based on Tjp1 (Rno)
- PRKAA2: marker via orthology, IEA based on Prkaa2 (Rno)
- HSP90AA4P: marker via orthology, IEA based on Hsp90aa1 (Rno)
- GJB2: marker via orthology, IEA based on Gjb2 (Rno)
- GIPR: marker via orthology, IEA based on Gipr (Rno) | implicated, IMP PMID:15582721
- BDKRB2: marker via orthology, IEA based on Bdkrb2 (Rno)
- ATP2A2: marker via orthology, IEA based on Atp2a2 (Rno)
- PCSK2: marker via orthology, IEA based on Pcsk2 (Rno)
- SLC38A2: marker via orthology, IEA based on Slc38a2 (Rno)
- EGFR: implicated via orthology, IEA based on Egfr (Rno) | marker, IEP PMID:27411924
- CYP11A1: marker via orthology, IEA based on Cyp11a1 (Rno)
- ECE1: marker via orthology, IEA based on Ece1 (Rno)
- FOXP3: marker via orthology, IEA based on Foxp3 (Rno)
- CYP11B1: marker via orthology, IEA based on Cyp11b2 (Rno)
- GSK3A: marker via orthology, IEA based on Gsk3a (Rno)
- MIR223: marker, IEP PMID:26717922
- CCNB1: marker via orthology, IEA based on Ccnb1 (Rno)
- CASQ1: marker via orthology, IEA based on Casq1 (Rno)
- CD40LG: marker, IEP PMID:17635572 | marker via orthology, IEA based on Cd40lg (Rno)
- STAT3: marker via orthology, IEA based on Stat3 (Rno)
- FUCA1: marker, IEP PMID:3609421
- CX3CL1: marker via orthology, IEA based on Cx3cl1 (Rno)
- MTOR: implicated via orthology, IEA based on Mtor (Rno) | implicated, IMP PMID:22645144
- AACS: implicated via orthology, IEA based on Aacs (Rno)
- MBP: implicated via orthology, IEA based on Mbp (Rno)
- TERT: marker via orthology, IEA based on Tert (Rno)
- SIRT1: implicated via orthology, IEA based on SIR2 (Sce) | marker via orthology, IEA based on Sirt1 (Rno)
- ANXA2: marker via orthology, IEA based on Anxa2 (Rno)
- EDN1: implicated via orthology, IEA based on Edn1 (Rno)
- NAT2: implicated, IAGP PMID:16397907
- PDE5A: implicated via orthology, IEA based on Pde5a (Rno)
- HMGB1: marker via orthology, IEA based on Hmgb1 (Rno)
- SLC22A1: implicated via orthology, IEA based on Slc22a1 (Rno)
- ATP4B: marker via orthology, IEA based on Atp4b (Rno)
- OPRM1: implicated via orthology, IEA based on Oprm1 (Rno)
- SCD: marker via orthology, IEA based on Scd (Rno)
- CYBA: marker via orthology, IEA based on Cyba (Rno)
- UTS2R (urotensin 2 receptor): implicated via orthology, IEA based on Uts2r (Rno)
- GAD1: implicated via orthology, IEA based on Gad1 (Rno)
- RAMP2: marker via orthology, IEA based on Ramp2 (Rno)
- CST4: marker via orthology, IEA based on Andpro (Rno)
- LEP: implicated via orthology, IEA based on Lep (Rno)
- PKLR (pyruvate kinase L/R): marker via orthology, IEA based on Pklr (Rno)
- SLC37A4: marker via orthology, IEA based on Slc37a4 (Rno)
- SCP2: marker via orthology, IEA based on Scp2 (Rno)
- MT1H: marker via orthology, IEA based on Mt1a (Rno), Mt2 (Rno)
- HPR: marker via orthology, IEA based on Hp (Rno)
- SI: marker via orthology, IEA based on Si (Rno)
- CRTC2: implicated via orthology, IEA based on Crtc2 (Rno)
- GATA4: marker via orthology, IEA based on Gata4 (Rno)
- TIMM44: marker via orthology, IEA based on Timm44 (Rno)
- CSF1 (colony stimulating factor 1): marker via orthology, IEA based on Csf1 (Rno)
- EPOR: marker via orthology, IEA based on Epor (Rno)
- GAL: marker via orthology, IEA based on Gal (Rno)
- ICA1: implicated via orthology, IEA based on Ica1 (Rno)
- TP63 (tumor protein p63): marker via orthology, IEA based on Tp63 (Rno)
- GUK1: marker via orthology, IEA based on Guk1 (Rno)
- INSR: implicated, IAGP PMID:18925540; IMP PMID:23874448; IAGP | marker via orthology, IEA based on Insr (Rno) | implicated via orthology, IEA based on InR (Dme), Insr (Rno), daf-2 (Cel)
- ETS1: marker via orthology, IEA based on Ets1 (Rno)
- NDUFS3: marker via orthology, IEA based on Ndufs3 (Rno)
- IL1RN: implicated, IMP PMID:17221214
- ACAA1: marker via orthology, IEA based on Acaa1a (Rno)
- OTC: marker via orthology, IEA based on Otc (Rno)
- PFAS: marker via orthology, IEA based on Pfas (Rno)
- MAPK1: implicated via orthology, IEA based on Mapk1 (Rno)
- BMP8B: implicated via orthology, IEA based on gbb (Dme)
- CCL5: marker, IEP PMID:18385799
- MIR145: marker via orthology, IEA based on Mir145 (Rno)
- PLCG1: marker via orthology, IEA based on Plcg1 (Rno)
- MDM2: marker via orthology, IEA based on Mdm2 (Rno)
- GPR162: marker via orthology, IEA based on Gpr162 (Rno)
- GH1: marker via orthology, IEA based on Gh1 (Rno) | marker, IEP PMID:19463895; IEP PMID:1132599
- AKR1B1: marker via orthology, IEA based on Akr1b1 (Rno)
- SCNN1G: marker via orthology, IEA based on Scnn1g (Rno)
- APOE: implicated, IDA PMID:17192461 | marker via orthology, IEA based on Apoe (Rno)
- TLR2: marker via orthology, IEA based on Tlr2 (Rno)
- MAPT: implicated via orthology, IEA based on Mapt (Rno)
- GLP1R: implicated via orthology, IEA based on Glp1r (Rno)
- IL1A: marker via orthology, IEA based on Il1a (Rno)
- HTR2A: marker via orthology, IEA based on Htr2a (Rno)
- TNFRSF1A: marker via orthology, IEA based on Tnfrsf1a (Rno)
- BMP6: implicated via orthology, IEA based on gbb (Dme)
- ABAT (4-aminobutyrate aminotransferase): implicated via orthology, IEA based on Abat (Rno)
- GLUL: marker via orthology, IEA based on Glul (Rno)
- CYP51A1: marker via orthology, IEA based on Cyp51 (Rno)
- ALAD: implicated via orthology, IEA based on Alad (Rno) | marker, IEP PMID:10224671 | marker via orthology, IEA based on Alad (Rno)
- PPARD: marker via orthology, IEA based on Ppard (Rno)
- RPE65 (retinoid isomerohydrolase RPE65): marker via orthology, IEA based on Rpe65 (Rno)
- NPPB: marker via orthology, IEA based on Nppb (Rno) | marker, IEP PMID:23733199
- MT2A: marker via orthology, IEA based on Mt2 (Rno)
- LITAF: marker via orthology, IEA based on Litaf (Rno)
- PRKCB: marker via orthology, IEA based on Prkcb (Rno)
- GCK: implicated, IAGP PMID:11372010 | implicated via orthology, IEA based on Gck (Rno)
- MT1E (metallothionein 1E): marker via orthology, IEA based on Mt2 (Rno)
- CYP19A1: marker via orthology, IEA based on Cyp19a1 (Rno)
- ISG15: marker via orthology, IEA based on Isg15 (Rno)
- TXN (thioredoxin): marker via orthology, IEA based on Txn1 (Rno)
- S100B: marker via orthology, IEA based on S100b (Rno)
- RASGRF1: marker via orthology, IEA based on Rasgrf1 (Rno)
- PGF: marker via orthology, IEA based on Pgf (Rno)
- CLPS (colipase): marker via orthology, IEA based on Clps (Rno)
- ATP5F1A: marker via orthology, IEA based on Atp5f1a (Rno)
- ACMSD: implicated via orthology, IEA based on Acmsd (Rno)
- TCF7L2: implicated, IAGP PMID:19585101
- DLL4: marker via orthology, IEA based on Dll4 (Rno)
- TGFB2: marker via orthology, IEA based on Tgfb2 (Rno)
- RYR2: implicated via orthology, IEA based on Ryr2 (Rno)
- ABCG8: marker via orthology, IEA based on Abcg8 (Rno)
- ADSL: marker via orthology, IEA based on Adsl (Rno)
- PTPRD: implicated, IAGP PMID:21767287
- PCK1: implicated via orthology, IEA based on Pck1 (Rno)
- STAT1: implicated via orthology, IEA based on Stat1 (Rno)
- IL1B (interleukin 1 beta): marker via orthology, IEA based on Il1b (Rno)
- AQP2: marker via orthology, IEA based on Aqp2 (Rno)
- KDM6A: marker via orthology, IEA based on Kdm6a (Rno)

Shown not to apply (5):
- F7 : not marker, IEP PMID:15258325
- GLO1 (glyoxalase I)
- GNB3 (G protein subunit beta 3)
- MTHFR : not implicated, IAGP PMID:9607212
- VDR (vitamin D receptor)

Identifier: DOID:9351
Synonyms: diabetes
Parent terms: is a endocrine system disease; is a glucose metabolism disease
Child terms with annotated genes: Donohue syndrome (1); maturity-onset diabetes of the young (21); microcephaly, epilepsy, and diabetes syndrome (2); thiamine-responsive megaloblastic anemia syndrome (2); pancreatic hypoplasia-diabetes-congenital heart disease syndrome (1); Woodhouse-Sakati syndrome (1); gestational diabetes (57); prediabetes syndrome (16); neonatal diabetes mellitus (11); Diabetes Complications (221); type 2 diabetes mellitus (560); type 1 diabetes mellitus (194)
